Organism: Canis lupus familiaris
Source: Gene Ontology annotations
Aspect: biological process
Evidence codes: IEA electronic annotation

Genes annotated directly (1):
- GAA (alpha glucosidase): involved in, IEA

GO term: diaphragm contraction
A process in which force is generated within involuntary skeletal muscle tissue, resulting in a change in muscle geometry. This process occurs in the diaphragm. Force generation involves a chemo-mechanical energy conversion step that is carried out by the actin/myosin complex activity, which generates force through ATP hydrolysis. The diaphragm is a striated muscle that is necessary for the process of respiratory gaseous exchange.
Identifier: GO:0002086
Parent terms: is a involuntary skeletal muscle contraction; is a respiratory system process
